GO term: metalloaminopeptidase activity
Species: Candida parapsilosis CDC317
Database: Gene Ontology annotations
Description: Catalysis of the hydrolysis of a single N-terminal amino acid residue from a polypeptide chain by a mechanism in which water acts as a nucleophile, one or two metal ions hold the water molecule in place, and charged amino acid side chains are ligands for the metal ions.
Identifier: GO:0070006
Parent terms: is a aminopeptidase activity; is a metalloexopeptidase activity
Aspect: molecular function
Evidence codes: IEA electronic annotation

Genes annotated directly: enables, IEA (4):
CPAR2_404380, CPAR2_213430, CPAR2_700180, CPAR2_210590
